Organism: Homo sapiens
Source: Harmonizome dataset GO Cellular Component Annotations 2023
Set type: cellular component
Association: gene-cellular component associations from curated gene annotations
Measurement: association by literature curation

Genes (5):
- GRIK1 (glutamate ionotropic receptor kainate type subunit 1)
- GRIK2 (glutamate ionotropic receptor kainate type subunit 2)
- GRIK3 (glutamate ionotropic receptor kainate type subunit 3)
- GRIK4 (glutamate ionotropic receptor kainate type subunit 4)
- GRIK5 (glutamate ionotropic receptor kainate type subunit 5)

Gene list: kainate selective glutamate receptor complex
An assembly of four or five subunits which form a structure with an extracellular N-terminus and a large loop that together form the ligand binding domain. The C-terminus is intracellular. The ionotropic glutamate receptor complex itself acts as a ligand gated ion channel; on binding glutamate, charged ions pass through a channel in the center of the receptor complex. Kainate receptors are multimeric assemblies of GluR5-7 and KA-1/2 subunits. (Gene Ontology, GO_0032983)
Link: http://amigo.geneontology.org/amigo/term/GO:0032983
